GO term: regulation of T cell tolerance induction to tumor cell
Species: Rattus norvegicus
Database: Gene Ontology annotations
Description: Any process that modulates the frequency, rate, or extent of T cell tolerance induction to tumor cell.
Identifier: GO:0002846
Parent terms: is a regulation of T cell mediated immune response to tumor cell; is a regulation of tolerance induction to tumor cell; is a regulation of peripheral T cell tolerance induction
Regulates: regulates T cell tolerance induction to tumor cell
Aspect: biological process
Evidence codes: ISO sequence orthology

Genes annotated directly (2):
- Btla (B and T lymphocyte associated): involved in, ISO
- Tnfrsf14 (TNF receptor superfamily member 14): involved in, ISO
